negative regulation of secretion by cell
Gallus gallus, Gene Ontology annotations

Any process that stops, prevents or reduces the frequency, rate or extent of secretion by cell.

Identifier: GO:1903531
Synonyms: down regulation of cellular secretion; down regulation of secretion by cell; down-regulation of cellular secretion; down-regulation of secretion by cell; downregulation of cellular secretion; downregulation of secretion by cell
Parent terms: is a negative regulation of cellular process; is a negative regulation of secretion; is a regulation of secretion by cell
Regulates: negatively regulates secretion by cell
Child terms with annotated genes: negative regulation of extracellular matrix constituent secretion (1); negative regulation of catecholamine secretion (4); negative regulation of exocytosis (10); negative regulation of hormone secretion (25); negative regulation of neurotransmitter secretion (2); negative regulation of protein secretion (30)
Aspect: biological process
Evidence codes: IEA electronic annotation

Genes annotated directly (3):
- SYT11 (synaptotagmin 11): involved in, IEA
- SYT4 (synaptotagmin 4): involved in, IEA
- VAMP3 (vesicle-associated membrane protein 3): involved in, IEA

Further genes annotated to more specific terms (47):
A0A8V0ZHM1 ABCC8 ADRA2A ANXA1 ATP9A CBARP CCN3 CD200 CHGA CRHBP CRY2 DRD2 DRD4 ERP29 FAM3D FFAR4 FOXO1 FRMD4A GJA1 GNAZ HTR1F IGF1 INHBB KCNJ11 KCNK9
KLF7 LOC107051846 NCKAP1L NOTCH1 NPVF NR1H3 PARK2 PNKD PRL RAB11FIP1 RAB11FIP3 RAB33B RAB7A RAP1B REST RHBDF1 RHBDF2 RSAD2 SERGEF SIRT4 SRRM3 VPS4B
